MOLM-16
Homo sapiens, Harmonizome dataset COSMIC Cell Line Gene Mutation Profiles

Human acute myeloid leukemia cell line; established in 1999 from the peripheral blood of a 77-year-old Japanese woman at relapse of acute myeloid leukemia (AML M0) after failed chemotherapy. (BRENDA Tissue and Enzyme Source Ontology, BTO_0004176)

Set type: cell line
Association: gene-cell line associations by mutation of gene in cell line
Measurement: gene mutation by data aggregation

Genes (466):
A1CF, ABCA12, ABCA6, ABCC8, ACSF3, ACTR1B, ADAM11, ADAMTS18, ADAMTSL1, ADCY4, ADCY7, AFAP1, AFDN, AGO1, AIFM1, AIM2, AKNA, AKR1B15, ALKBH6, ALOX15B, AMHR2, ANAPC2, ANK3, ANKRD13B, ANKRD36,
ANLN, APBA3, APOA4, APOB, APOH, ARHGEF17, ARHGEF6, ARID1A, ARNT, ASPM, ASTN2, ATP12A, ATP2C2, ATP7A, ATP8A2, BIRC2, BMS1, BNIPL, BTBD8, C2CD5, CABP2, CACNA1D, CACNA1G, CADPS2, CAPN15,
CASZ1, CCDC121, CCDC141, CCDC157, CCDC17, CCDC33, CCDC8, CCDC88C, CDK5, CEACAM5, CEL, CELF2, CEP104, CEP170B, CEP70, CEP85L, CES5A, CFAP52, CHAF1A, CHST11, CHTF18, CIAPIN1, CLMN, CNOT3, CNTNAP2,
COCH, COL4A2, CPB1, CPS1, CPTP, CRB2, CSH2, CSPG4, CTNND1, CXCR3, CYP2C9, DARS2, DDX42, DDX55, DEDD, DENND2A, DGKG, DHRS1, DLG3, DMD, DNAAF3, DNAH14, DNAH17, DNAH9, DOCK7,
DSEL, DUOX1, ECE1, EDEM2, EHD2, EIF2A, ELANE, ELAPOR1, ELAVL1, ELOA3DP, EML4, ENO2, EP300, EPHA8, EPPK1, ETV1, EXPH5, FABP12, FADS3, FAM107B, FAM124A, FAM135B, FAM47C, FANCI, FAT1,
FCAR, FLG, FLG2, FLNB, FNBP4, FNDC3A, FOXO3, FOXP1, FREM3, FYB1, FZD10, GABRD, GALNT16, GBA1LP, GBP3, GCLC, GDAP1L1, GJB5, GP5, GPATCH2, GPATCH4, GPR17, GPRIN2, GRAMD4, GRIK4,
GRN, GUCY2F, H2AC20, HCAR1, HELB, HERC2, HIC2, HLA-C, HNRNPA0, HSPB9, HSPG2, HTR3D, HTRA1, HYDIN, IBTK, IFNGR2, IFT57, IGHMBP2, IGSF10, IGSF21, IGSF22, IGSF3, IL16, INTS6L, INTS7,
INVS, IPO4, IQSEC1, IRS1, ISYNA1, ITGBL1, ITPKB, ITSN1, JARID2, JMJD1C, KALRN, KAT6A, KEL, KIAA1671, KIAA2013, KIF5B, KLC3, KLHDC10, KLRG2, KMT2A, KMT2E, KNDC1, KRABD5, KRT10-AS1, KRT34,
KRT73, KRTAP9-1, L3MBTL1, LAMA5, LENG8, LIMK2, LIMS1, LOXHD1, LOXL2, LPCAT2, LRP5L, LRWD1, LTB4R, LYPD2, MADD, MAMDC2, MAN2B1, MAN2B2, MAP1A, MAP1S, MAP3K15, MAPK8IP2, MARF1, MCM10, MEGF8,
MIS18BP1, MOCS3, MOGAT2, MPHOSPH10, MPP1, MRS2, MRTFA, MTNR1A, MTPAP, MTSS1, MTX1, MUC16, MUC17, MUC19, MUC4, MUC5AC, MUC5B, MYH15, MYH6, MYO18B, MYO3A, MYO9B, MYOF, NCAN, NCAPD2,
NCAPH2, NCBP1, NCOR2, NDST3, NF1, NFIA, NFRKB, NHLRC2, NIBAN1, NIBAN3, NLRP9, NMNAT2, NOC3L, NPTN, NR1D1, NUP153, NUP43, NWD1, OAF, OBSCN, OFD1, OGFR, OLFM1, OR10G2, OR10H2,
OR2L3, OR4K14, OR51J1, OR56A3, OR5P3, OSBP, P2RY10, PADI1, PARVB, PCDH10, PCDHA1, PCMTD1, PDHX, PDS5A, PER2, PGLYRP3, PHC1, PHGDH, PHKG1, PHLDB3, PHTF1, PICALM, PIK3C2A, PIK3C3, PKD1L2,
PKP1, PLA2G4F, PLB1, PLEC, PLEKHH1, PLXNA3, PLXNB3, PNISR, PNPLA7, POC1A, POLA1, POLR2B, POM121, PPARG, PPP1R16A, PPRC1, PRAMEF1, PRG4, PRODH2, PRPF38A, PRSS53, PSD3, PSG2, PSME4, PTCH2,
PTPN9, QSOX1, RABEP2, RAET1G, RAET1L, RAI14, RBAK, RCL1, RDX, RELN, RFPL1, RFPL3, RFX5, RGPD3, RHPN2, RIMBP2, RNF17, ROBO1, ROBO4, RPH3A, RPRD2, RREB1, RUSC2, SARDH, SDC2,
SDK1, SEMA4D, SENP6, SESTD1, SETD1A, SF3B2, SHANK2, SHC1, SHROOM2, SIGLEC12, SLC2A11, SLC38A10, SLC38A7, SMAGP, SNED1, SOAT1, SORBS3, SOWAHB, SOX15, SPAG7, SPATA2, SPATA7, SPICE1, SPRTN, SPTA1,
SPTBN1, SPTBN2, SQLE, SRI, SRP72, SRR, STAG2, STAT5B, STON1-GTF2A1L, STX10, SUSD2, SYCP2, SYNE2, TAAR2, TBC1D10A, TBC1D14, TBC1D8B, TBL2, TCEAL8, TDRD6, TEKT4, TENM1, THSD7B, TIA1, TLN2,
TMEM63A, TMEM63C, TMEM88, TNR, TOX4, TP53, TPCN2, TPST2, TRDN, TRIM49, TSKS, TTC38, TTC7A, TTN, TUBGCP5, TVP23C, TXNDC11, UBAC1, UGT2B15, UTP20, UTS2B, VAV2, VCPIP1, VWDE, VWF,
WASF1, WDR18, WDR33, WDR75, WDR87, WDTC1, WFIKKN1, WNK2, ZBTB47, ZBTB7B, ZC3HC1, ZDHHC11, ZFC3H1, ZFHX4, ZFP62, ZNF135, ZNF175, ZNF197, ZNF319, ZNF334, ZNF417, ZNF423, ZNF429, ZNF45, ZNF501,
ZNF512B, ZNF517, ZNF557, ZNF607, ZNF618, ZNF629, ZNF695, ZNF765, ZNF782, ZNF79, ZNF804A, ZNF814, ZNF852, ZP3, ZSCAN20, ZXDB
